Transcription factor: POU5F1B (POU class 5 homeobox 1B)
Species: Homo sapiens
Database: ChEA3 tissue library, osteoblast
Content: genes co-expressed with the factor in samples of this tissue

Co-expressed genes (300):
APOL4, MPV17L, DNM1P51, ZNF385C, RP11-386I23.1, RP11-124L9.2, PDE6A, NDUFB9P1, EFCAB12, EYS, SLC28A2, TMEM236, RP11-1023L17.2, NRSN1, RP11-452D2.2, ANKRD36BP2, CFAP69, RP11-455G16.1, ZNF483, MEGF11, CCL16, MARCKSL1P2, GUSBP2, FGF13, CTCFL,
AC008072.1, CD6, GOLGA2P5, ZNF429, CSMD3, ERVW-1, DIPK2B, CTD-2017C7.3, ADH4, OTUD4P1, H3C15, H3C14, FBXO15, MTARC1, RP11-226E21.4, ADAM32, ANKLE1, SLC6A20, HTRA4, H2BC15, CIAO2AP1, NXNL2, FYB2, EFCAB3, INSL6,
IGSF6, NOL9, PEX26, ZSWIM1, C4BPB, HCAR1, SFT2D2, ONECUT3, ASPA, ACSM2A, CCDC122, NCMAP, YBX1P7, SMAD2, H2AC11, XPNPEP3, AKR1B15, ACAP1, DNAJC19P6, B4GALNT2, ZBTB3, INMT, PATE4, HMGB1P23, PRR4,
RP11-749H20.3, H4C14, ZNF8, ZBTB25, TTYH1, RP11-467I20.4, ELOA3P, SPATA6L, H2BC7, NOA1, RP11-346C16.6, ARHGAP15, GSTO2, STK33, HMGN1P12, COX5BP3, F2RL3, RNF115, TPH2, OR11A1, ABCC9, RDH16, FTO, ACOXL, FCRL5,
CYB5R5, CCDC169, UGT1A1, H1-2, HELB, KLRD1, ZNF70, PCCA, SERPINA10, KCNV1, ALDH6A1, SULT1C5P, RP11-384L8.2, STMND1, NPAP1, H3C10, CYB5R4, ZNF670-ZNF695, GALR1, C12orf76, CCDC30, MGAT4C, ZNF765, RP11-32P22.1, ANXA13,
HSH2D, H2BC6, ODAD1, MRPS21P7, ZNF562, AP002962.1, SPATA17, SLC1A6, ZNF557, TMPRSS4, IBA57, TAC4, FER1L5, PCDHA4, ZNF774, AGO3, STK31, RP11-98J23.1, PLA2G10, CTD-2110K23.1, RP11-823P9.3, OLA1P3, OR7D2, ZNF430, ZNF26,
SLC25A39P1, ABCA9, PPEF2, CCDC125, CXCR3, ALOX12P2, ABHD1, ANKRD20A19P, H2AC8, ZNF506, NOPCHAP1, PPP5D1P, ITK, RP11-252A24.2, ADGRF1, RP11-9J18.1, RP11-482L11.1, HLA-DQA1, RP3-449O17.1, CFAP221, FAM227B, PLLP, MYO15A, SUZ12P1, RP11-719K4.7,
ABCC6, TRAPPC3L, IGFL4, SLC22A25, RPAP2, RP11-320P11.1, CPT2, H2AC19, GADL1, PKD2L2, SLFN12L, HTN1, UNC80, WTIP, PLEKHA5, MDM2, ZBP1, GLRX5, ZNF766, MAGI2, RPL31P58, DIP2C-AS1, ACSF3, TTC16, TMEM213,
ADGRE2, MYLK3, FAM186A, RP11-526A4.1, EPPIN, ATF7IP2, MYORG, TCEANC, TOR1AIP2, AL023806.1, TSHZ2, SEC14L6, KIAA2012, ESCO1, ZNF383, TOGARAM2, CAPS2, SIGLEC8, SLC35E3, H2AC6, WHAMMP3, MDM4, AC084290.2, ATP9B, ARL17B,
ABCC13, LHFPL5, TTC7B, SPECC1, C10orf53, FRK, ABCB5, CASP10, AC011242.5, PRXL2C, ZNF19, ZNF675, ACSBG1, GBP4, MTRFR, RP11-44D5.1, TEX9, RP4-682E18.1, PCDHGB8P, FAM228B, RP1-76C18.1, AKIP1, CFAP107, AFG2A, LRRC74B,
AC109344.1, ERVFRD-1, IQCF3, ACSM3, KCNE1, ZNF233, DCDC1, ZNF814, SLC60A2, CSPG4P12, CTD-2311M21.2, SLC24A2, TMC2, KMO, CIITA, LCLAT1, MLYCD, RP11-668G10.2, ACSM2B, DELEC1, RP11-475E11.2, ZNF891, H4C8, REL, POU5F2,
RP5-1063M23.3, POTEC, ZNF445, DNAI4, NBPF19, ANKRD30BL, ATP10B, ITGB8, RP11-1J11.1, HYKK, ZNF442, ZNF99, C2orf81, RP11-384B12.2, CCNG1, H2BC21, H2BC4, RP11-169L17.3, GSTM3P2, RP11-14J16.1, RP1-34B20.21, LSM3P2, RP3-492P14.2, H2BC18, EFCAB5
